Organism: Homo sapiens
Source: miEAA, miRPathDB GO Molecular function mature

microRNAs (5):
hsa-miR-199a-5p hsa-miR-4442 hsa-miR-29b-3p hsa-miR-145-5p hsa-miR-152-3p

microRNA set: growth factor activity
